Organism: Nakaseomyces glabratus CBS 138
Source: Gene Ontology annotations
Aspect: biological process
Evidence codes: IMP mutant phenotype

Genes annotated directly (1):
- TPO3: acts upstream of or within, IMP PMID:24576949

GO term: spermine transport
The directed movement of spermine, N,N-bis(3-aminopropyl)-1,4-diaminobutane, a polyamine formed by the transfer of a propylamine group from decarboxylated S-adenosylmethionine to spermidine, into, out of or within a cell, or between cells, by means of some agent such as a transporter or pore.
Identifier: GO:0000296
Parent terms: is a polyamine transport
